Venezuelan equine encephalitis virus (strain Trinidad donkey): curated Gene Ontology annotations
Source: UniProt-GOA
Evidence codes: EXP inferred from experiment; IDA direct assay; IMP mutant phenotype; ISS sequence or structural similarity

7-methylguanosine mRNA capping (biological process, GO:0006370)
- P27282 (Polyprotein P1234): involved in, IDA PMID:26041283

symbiont-mediated suppression of host toll-like receptor signaling pathway (biological process, GO:0039722)
- P09592 (Structural polyprotein): involved in, ISS

symbiont-mediated suppression of host transcription (biological process, GO:0039653)
- P09592: involved in, IDA PMID:17108023; involved in, IMP PMID:17913819

ADP-ribosylarginine-[protein] hydrolase activity (molecular function, GO:0003875)
- P27282: enables, IDA PMID:27440879; enables, IDA PMID:28150709

ATP hydrolysis activity (molecular function, GO:0016887)
- P27282: enables, ISS

mRNA 5'-triphosphate monophosphatase activity (molecular function, GO:0140818)
- P27282: enables, ISS

poly(A) RNA polymerase activity (molecular function, GO:1990817)
- P27282: enables, ISS

ribonucleoside triphosphate phosphatase activity (molecular function, GO:0017111)
- P27282: enables, ISS

host cell cytoplasm (cellular component, GO:0030430)
- P27282: located in, EXP PMID:17652399
- P09592: located in, EXP PMID:17108023; located in, EXP PMID:29769351

host cell cytoplasmic vesicle membrane (cellular component, GO:0044162)
- P27282: located in, ISS

host cell nucleus (cellular component, GO:0042025)
- P27282: located in, EXP PMID:17652399
- P09592: located in, EXP PMID:20147401; located in, EXP PMID:17108023

host cell plasma membrane (cellular component, GO:0020002)
- P27282: located in, ISS
- P09592: located in, ISS

virion membrane (cellular component, GO:0055036)
- P09592: located in, ISS
